PMC10008927-Table 8.Xlsx-Down Sepsis Vs Pneumonia-Unnamed 26
Homo sapiens, Enrichr library Rummagene signatures

Study: PMC10008927
Set type: gene sets mined from supplementary tables of open-access papers
Resource: https://rummagene.com/

Labelled down (67):
ACTR10, AFTPH, AKAP10, AMD1, ASAP1, ATF7IP, ATP7A, BAZ1B, BPTF, BRAP, CACUL1, CALD1, CCDC7, CD99L2, CDC42BPB, CLNS1A, CLTA, COX5A, CTCF, DDI2, EEF1AKMT1, EFCAB3, EIF4G3, EMSY, FAM110B,
FAM185A, FGD4, FIP1L1, GCC2, INO80, IQGAP2, ITGB3BP, LCOR, LIN54, MAP2K4, ME2, MND1, NEK4, NNT, NRDC, NUP153, PCM1, PDZD8, PTPN12, RAP1B, RAP1BL, RASA1, REL, RO60, RSF1,
SLC24A3, SMARCA5, SMARCB1, SMC1A, SRSF1, SSH2, SUSD1, SUZ12, TAOK1, TBC1D1, TLK1, TLK2, TNRC6C, TPM4, TXNDC16, UBAP2, UIMC1
